Organism: Mus musculus
Source: Enrichr library CellMarker 2024
Set type: marker genes of a cell type
Resource: http://bio-bigdata.hrbmu.edu.cn/CellMarker/

Genes (14):
Flt3, Itgam, Ctss, Batf3, Cx3cr1, F13a1, Zeb2, Zbtb46, Irf8, Ly86, Irf5, Tsc22d1, Klf4, Csf1r

Gene set: Monocyte-dendritic Cell Bone Marrow Mouse
